mitochondrion localization
Bos taurus, Gene Ontology annotations

Any process in which a mitochondrion or mitochondria are transported to, and/or maintained in, a specific location within the cell.

Identifier: GO:0051646
Synonyms: establishment and maintenance of mitochondria localization; establishment and maintenance of mitochondrion localization; localization of mitochondria; localization of mitochondrion; mitochondria localization; mitochondrial localization
Parent terms: is a organelle localization
Child terms with annotated genes: mitochondrion distribution (10); establishment of mitochondrion localization (16)
Aspect: biological process
Evidence codes: IBA biological aspect of ancestor; IEA electronic annotation

Genes annotated directly (2):
- MFN1 (mitofusin 1): involved in, IBA; IEA
- MFN2 (mitofusin 2): involved in, IBA

Genes annotated directly: involved in, IEA (4):
- HDAC6 (histone deacetylase 6)
- LRRK2 (leucine rich repeat kinase 2)
- MUL1 (mitochondrial E3 ubiquitin protein ligase 1)
- PLIN5 (perilipin 5)

Further genes annotated to more specific terms (22):
- ACTR10 (actin related protein 10)
- ARMC1 (armadillo repeat containing 1)
- ARMCX3 (armadillo repeat containing X-linked 3)
- CLUH (clustered mitochondria homolog)
- DNM1L (dynamin 1 like)
- EPCIP (exosomal polycystin 1 interacting protein)
- HAP1 (huntingtin associated protein 1)
- HIF1A (hypoxia inducible factor 1 subunit alpha)
- HSBP1 (heat shock factor binding protein 1)
- KIF5A (kinesin family member 5A)
- KIF5B (kinesin family member 5B)
- KIFBP (kinesin family binding protein)
- MARK1 (microtubule affinity regulating kinase 1)
- MGARP (mitochondria localized glutamic acid rich protein)
- MSTO1 (misato mitochondrial distribution and morphology regulator 1)
- MTM1 (myotubularin 1)
- NEFL (neurofilament light chain)
- PKD1 (polycystin 1, transient receptor potential channel interacting)
- RHOT1 (ras homolog family member T1)
- RHOT2 (ras homolog family member T2)
- SPAST (spastin)
- TRAK2 (trafficking kinesin protein 2)
